Gene list: Spondylosis
Species: Homo sapiens
Database: Enrichr library Jensen DISEASES
Set type: genes associated with a disease
Resource: http://diseases.jensenlab.org/

Genes (11):
- RPL34 (ribosomal protein L34)
- HTRA1 (HtrA serine peptidase 1)
- RPL24 (ribosomal protein L24)
- C12orf75 (chromosome 12 open reading frame 75)
- ADAMTS1 (ADAM metallopeptidase with thrombospondin type 1 motif 1)
- BOLL (boule RNA binding protein)
- CENPK (centromere protein K)
- COL6A1 (collagen type VI alpha 1 chain)
- AVPR2 (arginine vasopressin receptor 2)
- NDUFB8 (NADH:ubiquinone oxidoreductase subunit B8)
- SPX (spexin hormone)
